Organism: Homo sapiens
Source: Gene Ontology annotations
Aspect: molecular function
Evidence codes: IEA electronic annotation

Genes annotated directly (1):
- CALB1 (calbindin 1): enables, IEA

GO term: calcium ion binding involved in regulation of postsynaptic cytosolic calcium ion concentration
The directed change of free calcium ion concentration in the postsynaptic cytosol via the reversible binding of calcium ions to calcium-binding proteins in the cytosol thereby modulating the spatial and temporal dynamics of changes in postsynaptic cytosolic calcium concentrations.
Identifier: GO:0099567
Synonyms: calcium ion binding involved in regulation of postsynaptic cytosolic calcium levels; postsynaptic calcium ion buffering
Parent terms: is a calcium ion binding
